# oculopharyngodistal myopathy 4

Organism: Xenopus tropicalis
Source: Alliance of Genome Resources disease annotations
Evidence codes: IEA electronic annotation

An oculopharyngodistal myopathy that is characterized by progressive ptosis, ophthalmoparesis, facial and masseter weakness, and muscle weakness of the distal limbs and that has material basis in heterozygous trinucleotide repeat expansion (CGG) in the 5-prime untranslated region (UTR) of the RILPL1 gene on chromosome 12q24.

Associated genes (1):
- rilpl1 (Rab interacting lysosomal protein-like 1): implicated via orthology, IEA based on RILPL1 (Hsa)

Identifier: DOID:0081300
Synonyms: OPDM4
Parent terms: is a autosomal dominant disease; is a oculopharyngodistal myopathy
